Transcription factor: ETV4 (ETS variant transcription factor 4)
Species: Homo sapiens
Database: DoRothEA
Confidence scale: A (highest, curated) to E (lowest, predicted from motifs or co-expression)

Confidence A, negative mode of regulation (1):
ERBB2

Confidence A, positive mode of regulation (14):
- AGTR1 (angiotensin II receptor type 1)
- MUC4 (mucin 4, cell surface associated)
- ETS1 (ETS proto-oncogene 1, transcription factor)
- BDKRB1 (bradykinin receptor B1)
- SYN2 (synapsin II)
- PLAUR (plasminogen activator, urokinase receptor)
- TGFBR2 (transforming growth factor beta receptor 2)
- TIMP2 (TIMP metallopeptidase inhibitor 2)
- WT1 (WT1 transcription factor)
- VIM (vimentin)
- MMP7 (matrix metallopeptidase 7)
- MMP2 (matrix metallopeptidase 2)
- TNF (tumor necrosis factor)
- PTGS2 (prostaglandin-endoperoxide synthase 2)
